HDAC2 (histone deacetylase 2) (part 5 of 10)
Homo sapiens, GTRD 20.06

Method: at least one ChIP-seq meta-cluster of the factor in the promoter, -1000 to +100 bp from the transcription start site

Bound genes, continued:
ENSG00000233975, MIR640, LINC00993, AL390294.1, ENSG00000259753, PRR16, ENSG00000275559, TACC2, ENSG00000267624, TRAPPC3, ENSG00000267396, ENSG00000247373, MKNK1, LRRC1, TBC1D2B, SNX19, ENSG00000269242, ENSG00000238084, AL137798.1, AL392046.1, LINC02817, MIR3659, MAP4K1, MMP17, RNU7-45P,
ENSG00000241947, RBBP7, AP001453.2, LOC124905068, POLR1C, AC006026.3, INHBE, RNU6-24P, LINC00383, LOC100287539, IL18R1, LINC01003, DAGLA, ENSG00000245768, ENSG00000223396, LOC124903372, ADAM19, PODXL, TLCD5, AKR1A1, SAMD4A, SLC30A3, STX3, SNCAIP, ENSG00000279448,
AC012409.1, KRR1, LINC02893, NR1D1, GIPC2, ZNF136, DHRS13, FGF11, NALF2, ENSG00000272679, STON2, ENSG00000214106, CTU1, AC025176.1, AC106795.3, C1QTNF2, COL24A1, MAPK1IP1L, TENT5C-DT, ENSG00000253204, WNT5A-AS1, DCAF1, DENND2C, RNU6-946P, DNAJB13,
ZNF282, MTA3, DPY30, MIR3661, LRRC8A, ENSG00000257252, ENSG00000282199, AL132822.1, KIAA1143, SCTR, ENSG00000273062, TALDO1, LINC02730, MSS51, GIRGL, SPATS1, TENT4B, SPATA9, SLC22A5, LOC124904880, QTMAN, RABL2A, AC092295.1, ANKRD34C-AS1, GSTK1,
ENSG00000232525, TRAPPC8, HDAC1, NCK1-DT, ZNF804B, ATP6V1FP1, MYH11, GSTP1, TRAF5, ZNF266, NKX2-1, WAS, APELA, ZBTB41, AC009154.2, SLC17A8, TRBV13, ENSG00000234699, MYL9, ENSG00000249572, MYOZ3, PAOX, ENSG00000276431, AP1S1, KLF4,
ESD, ABCD3, SLC25A10, HSD11B1-AS1, SENP2, PPP2R2A, ENSG00000279592, CD209, GOLGA5, DYNLT5, AP007216.1, LINC02908, UBA2, ALX4, EMC2, SERINC3, AC024651.2, ODR4, ENSG00000249540, LOC124900310, ENSG00000240063, MED30, VASH1, HMGN4, ENSG00000200966,
AL357140.2, IL1R2, CIMAP1C, ENPP7P6, LINC02481, ENSG00000233868, SH2B1, CUTA, FBN1-DT, ENSG00000219085, ENSG00000231292, UBR1, AC118344.1, ENSG00000230121, QSOX1, HSDL2, ENSG00000238249, ANKIB1, SCMH1, PGAP2, MIR3178, MALSU1, ENSG00000228918, ENSG00000279218, PRKCQ-AS1,
ENSG00000231793, NPPB, ENSG00000260148, KCNJ5-AS1, LINC02649, CREB3L3, PLA2G4E-AS1, AGBL5, SMIM26, UBP1, CKAP2, MIR148A, ENSG00000248161, PAF1, PRTG, ATP2B4, LINC00682, JAML, GRAP2, ENSG00000279181, SEM1, ATP5ME, TTC9C, MITF, PTTG1IP,
AC010336.1, RN7SKP134, RPS2P5, TSPAN12, ENSG00000261227, ENSG00000253603, TM7SF3, SMTNL2, TUBB4B, FBXO40, ENSG00000251151, ENSG00000281825, AC010145.1, TBPL2, AC023034.1, ENSG00000231471, KIF21B, DYNLT2B, C10orf88, ENSG00000224093, TASL, GORAB, UTP11, LYPD5, AL603832.1,
OSBPL8, ZNF767P, TNFSF12-TNFSF13, COX15, LRRC34, ENSG00000257520, TAGLN2, CHMP7, TYRO3, ENSG00000228289, ADD3-AS1, AL162391.1, DARS1, AC090115.1, SLC41A3, ENSG00000256206, LINC01353, ENSG00000255007, KNG1, ENSG00000105793, AC254629.1, LOC124901409, IL11, ENSG00000278894, UBE3B,
BX649601.1, AC119424.1, ITGAV, DPH1, ZNF385D-AS2, KCTD5, ABCA13, ADIG, AF124730.1, FAM218A, NKAIN3, GALP, ENSG00000235988, SOCS5, TMIE, ENSG00000248807, ENSG00000273340, ENSG00000276302, AC006441.1, CHIAP1, NEDD8, ENSG00000255916, SNURF, ENSG00000279010, SIX6,
ENSG00000243538, ENSG00000265916, KCNK15, MIR4472-2, ABCB8, RHPN2, RAPGEF5, IGKV2D-40, ENSG00000273341, MCRIP2, CCDC7, LINC01827, CCSER1, SSBP3, ARK2C, ENSG00000263369, NRP2, C5orf15, AC022364.1, AC000035.1, UQCRB-AS1, SEC24D, ALG2, MYBPHL, INVS,
VWDE, SAMM50, C4orf36, RN7SKP123, RNU6-497P, PLEKHA2, FAF2, TRMO, WDR37, SLC35F5, NAGLU, SLC8A3, LINC00304, RPL23AP77, AL161785.3, CTSC, MED15P5, FIGLA, ZNRF3, SIGLEC15, ENSG00000272525, STXBP5L, AC090506.1, ENSG00000176970, BRMS1L,
ACP1, SLC22A9, ZNF844, FES, MRPS26, U47924.2, IGF1R, OXR1, AP005264.1, PHC2, LOC105372480, RHBDD2, EMC9, LSR, RAB40C, LINC01494, PDPR2P, HLCS-AS1, RAB7B, TSPAN31, ENSG00000235332, IRF7, DYNC2I1, HOXC5, PRICKLE4,
RAB33B, CCDC127, ENSG00000244541, NUDT4, PWWP3A, ENSG00000267120, AL035427.1, ENSG00000229282, RNU6-1284P, ENSG00000253013, RNA5SP164, ANKRA2, DNAI2, LOC101927511, EPHA7, TARDBP, LACTB2, SHROOM2, SLC46A1, AC064805.1, ENSG00000266101, TMEM163, MYL12B, ENSG00000278954, MTCH2,
RAB30-DT, MXRA7, LIN54, PXN, ZNF702P, PMVK, MIRLET7IHG, RAB6C-AS1, CAMSAP2, LINC01144, AL133355.1, LINC01194, TCEAL4, RPS12P17, AC025280.1, ZNF106, HERPUD1, CCDC192, RN7SL2, IGSF8, ENSG00000174715, UPK1B, SYPL1, FNDC1, MYLIP,
AF287957.1, LGALS4, GJA5, CSDC2, ENSG00000182109, TRIM72, POU3F2, SPINK4, SCG2, MIR4436A, LRRC3, LINC00910, CCT4, ENSG00000269680, TCF12, MIR1915, ZFPM1, PTRH1, PRPF6, SYS1, GATA6-AS1, SLC2A1-DT, CHRNB1, REPS2, GALK1,
INIP, TRIM7, IDE, AC092653.1, IMPA1, PACC1, YIPF6, FAM124A, BHLHE41, ENSG00000254854, AXIN2, S100A2, TBX6, SAT1-DT, AL512380.1, KCMF1, ATF7-NPFF, AC026741.1, TXN, LINC02420, ADAMTSL2, FAM171B, ZFYVE21, LINC02482, P2RY6,
AC004943.1, NAB2, LINC01511, TUBA1B, SNRPC, SUGP2, ZBED11, MACROD2-AS1, FBLN1, ENSG00000116957, TMEM221, MRPL48, AC243960.3, NUTF2P4, CCDC191, ZFHX2, RARA, RRAGA, COA4, ENSG00000259066, ENSG00000253702, ENSG00000270672, TSKS, CFTR, RAB31,
ENSG00000274760, CTNNAL1, ADAMTS7P4, GPR68, ENSG00000232624, LINC01623, NAT14, LIPT1, LIMD2, ENSG00000248415, HAUS1, RPS15P9, CILP2, LOC112267969, AC027307.1, TRPM7, SPEF2, AC025810.1, ZNF226, MPND, KRCC1, AKAP13, ANO3, STS, AP005432.2,
ZBTB16, NIPA2, AC107294.3, NOL8P1, LINC02028, RESP18, ERAP1, AHNAK, WLS, AC005722.4, ANKS1B, KLKB1, FBXL6, IGLV8-61, LRFN3, DNAJC9, CHST9, LAD1, COX7A2, ENSG00000217653, PEX13, FKBP10, ENSG00000241907, MDM2, GALNT16,
CELF5, STT3A, LOC100422641, EPHB2, CTSG, ENSG00000258474, TMEM191C, HES2, RNA5SP207, VSTM2B-DT, ENSG00000218757, ENSG00000279198, SAMD4B, GID8, RLIG1, AL110503.1, SNHG16, AKAP1-DT, H2BC10, RN7SKP11, RN7SL653P, GEMIN7, B4GALNT2, FILIP1, LYPD4,
MIR4634, EPDR1, LRFN4, CTLA4, AC084882.1, LGALSL, ENSG00000259984, GFOD1, AL392089.1, ANKRD11-AS2, IL17RB, RPS10P11, CIRBP-AS1, RPP40, TUBB6, LOC124904137, SNX29, SNHG17, ENSG00000264668, CDC7, ENSG00000283554, AC093599.1, ACAP3, MCPH1, DEDD,
ENSG00000280262, DNAJC15, NOG, LOC105377858, UBE2V1, NAA60, LNX1-AS1, NCAM1-AS2, TSPYL2, PGAP1, FAM174C, NDUFS6P1, DNAJB6, ARHGEF4-AS1, TSC22D4, ZNF572, C1orf105, NPHS1, RNH1, FKTN-AS1, IGLL1, EXOC3, CD68, LINC02958, MUTYH,
ZMAT4, ENSG00000233644, ENSG00000274075, LOC100420386, DGLUCY, TRPC4AP, ENSG00000274915, AC005342.2, PPFIBP2, SMU1, TTC17, TEDC2, AIF1L, ABAT, ENSG00000269118, CYS1, LINC00427, EPC1-AS1, DPP9, SLC25A5-AS1, AC026401.2, RBBP9, SLC7A5, TAOK3, ENSG00000176998,
CRYAB, RPLP1P13, PRKCQ, QSOX2, ENSG00000278055, CARMIL1, ENSG00000276140, ENSG00000250238, TXNDC5, ENSG00000228665, ENSG00000267110, AC073486.1, HLA-DMB, PTGES3, SULT1A2, AC011840.3, CENATAC, KCNK13, ENSG00000225808, ABL1, SYTL1, KIFAP3, APOBEC3B, HSF2BP, SUSD1,
LINC02884, CD19, ZNF252P-AS1, AC006504.1, P2RX4, MIR6775, RBM34, AMN1-AS1, MEG3, SOD1, TGILR, AL049780.1, UBE2O, ZNF438, GPN2, SLCO5A1, FHIP1A-DT, QTRT1, AL358472.3, BHMT, ENSG00000263293, KCTD1, SLC6A17, RNA5SP131, AC018690.1,
PTPRA, ZFAND4, C1orf141, NDC1, ENSG00000231747, ENSG00000240875, LOC105369728, ATXN8OS, ENSG00000255050, GRIA1, PTPRK, RUFY3, CSNK1G1, LOC644169, MICALL2, DEFB104A, CASC3, C3, TRGV1, ENSG00000214772, RPS15AP15, ENSG00000271119, MIR4432HG, NCSTN, LOC400622,
ENSG00000213574, MIR3181, VSTM2A-OT1, SNHG10, ENSG00000242911, PPP4R3B, ENSG00000213606, STK16, ENSG00000233851, FTO, TCEA3, CRIM1, ZFP36, TCERG1L, ATAT1, LYSMD1, UGDH, PPIAP81, ENSG00000229334, ZNF775, CIROZ, DDX51, AC024579.1, ENSG00000272438, FBXL19,
ENSG00000178631, MIR1302-3, WDR19, PALB2, LIN7B, ENSG00000237137, DNAAF10, BAZ1A-AS1, MED27, VPS41, IL17RD, ENSG00000252211, MAGEA12, UNC119, KCNRG, AL359878.1, KIF9, AC012358.3, SLCO2A1, LINC02363, RIN2, ENSG00000280560, DTX4, GSR, AL133372.2,
ENSG00000255292, FSCN1, BECN1, STARD8, ENSG00000267452, GPSM3, TTC29, RNASEK-C17orf49, ENSG00000248283, LOC101929536, DNPEP-AS1, ZNF277, GPR137B, CCDC117, VIT, APOOP2, TMEM267, AL138895.1, LINC01810, IMMT, EIF5B, SENP7, LINC02875, RAET1G, TSPAN9-IT1,
PSMD14-DT, LINC01979, PRR14, ENSG00000230585, KCND1, AC245884.8, RPF2, ELP4, AL135908.1, MIR5588, ANKRD33BP1, TEAD4, ZNF843, MKRN1, LRRC25, MIR4446, UCKL1, RNU6-1261P, ONECUT1, ADIRF, RDM1P5, LINC02860, ENSG00000267179, FAM110C, OR1H1P,
NUDT10, TEK, ENSG00000243995, LOC101928516, GAPDHP74, CDK13, AC074099.1, SMCHD1, CREM, IMPDH1P10, PYM1, TYW3, AC005154.4, MARCHF9, CCL28, AP000879.2, RECQL, RN7SL734P, AP000769.2, CTNNB1, HEBP1, RGPD8, FUT2, H4C11, ENSG00000215006,
MEP1A, ZNRF3-AS1, FIBIN, UGT2A3P7, HSPB6, ENSG00000281348, CNKSR1, PCGF6, BCL7C, HEATR4, AC068790.2, LINC02499, ZNF713, MACROD2, SMC1B, CREG1, AIP, C22orf46P, GFRA1, NEURL3, HMGB3P22, TCEANC, ERICH1, ENSG00000224322, LINC01767,
ENSG00000265428, ENSG00000255123, MRAS, STK32B, SLC12A9, SLC6A1, TRAP1, LINC02909, MRTO4, RCVRN, TTYH3, KRTAP4-12, MIR4302, PIK3R4, ENSG00000228917, CLDN2, NDFIP2, SNX25P1, RUNDC3B, AL162171.1, PDCD4, LINC00323, SCAF8, GNG5, AC011473.2,
UFSP1, NIBAN3, ERI2, IL17RE, NIPAL4, EIF1P5, SLC13A2, SYT17, DQX1, TPRG1, ENSG00000257723, LERFS, NAA16, AL121580.1, AC090617.1, RNU6-1216P, RPL18A, BRD3OS, NAPA, CLPP, DRC3, ZBED4, ZNF527, CLSTN3, KLHL10,
MIR6726, HTRA2, ENSG00000225234, HMGN1, AC087289.2, ENSG00000261725, ENSG00000282413, PLA2R1, CFAP251, PVALEF, RETREG3, GRID2, RPS13, DNAJC28, VHRT, PHF21B, RPLP0P8, HMGA2, ENSG00000272259, ITGA2, SAXO3, ZNF470-DT, HS3ST6, SYT13, MUC20,
TPP2, CPAMD8, GHRH, PRPS1, ENSG00000233352, ENSG00000228450, ENSG00000215023, IKBIP, SNORD70B, S100A6, ENSG00000234036, AC007881.3, LOC107985876, ENSG00000276427, LINC02774, NFYC, LYPD1, AC090772.2, ENSG00000270433, LRRN4CL, NDFIP1, LINC01336, ENSG00000230080, HIPK2, CTNNBIP1-AS1,
AGK-DT, AC008738.7, ENSG00000279161, IQCA1-AS1, STC1, ENSG00000280607, FANK1, ENSG00000235586, NDUFAF6, HACD2, LINC01547, AL645608.1, ZRANB3, MCTP2, FCHO2, ENSG00000259755, TOB1, SOCS3-DT, SOX30, KRT78, YOD1, AC079793.1, AC010163.1, INTS4, TCP1,
VEGFC, AP003559.1, MDFIC2, RAB11A, COL12A1, CYTH2, ENSG00000229358, AL662791.1, SHC1, EFCAB11, ROCK2, MPV17, SNRPN, ENSG00000234835, CNOT4, GINS2, SYTL3, TMEM273, ZNF548, ATAD2, DYRK1B, DENND2D, YME1L1, KIF22, PROX1-AS1,
RNF43, PSME3IP1, KMT5C, SAR1B, MIR4681, RAB3B, TSPAN19, RBM15B, SOAT2, NUAK1, PGAM1, MOG, AC078802.1, CLVS1, RBM19, DDX56, AL160408.5, FUBP1, HLA-DRB5, ACTA1, ENSG00000236658, PDZD7, WRNIP1, CPPED1, CBX4,
ZNF845, AL592182.1, LINC02734, KLC2, ENSG00000266009, CLP1, TFDP2, AC010504.1, HCST, RNU6-619P, MYO7A, RARG, ENSG00000281641, ENSG00000255326, TAGLN, RPL23AP79, ENSG00000234159, GIPC1, NAALADL2, ENSG00000223799, AC003991.1, HAUS3, KDM5B, DOC2B, AGFG1,
ATIC, SLC25A33, ENSG00000234338, GHRL, RNF141, ISLR2, LINC00951, PRMT5-DT, MAG, UBASH3B, COL25A1, PTH2, TPT1P3, THYN1, CCDC81, AIM2, WDR55, PFDN5, LINC02054, MRPL47, GNPAT, CNTNAP5-DT, SYT9, BBS7, PDRG1,
NDUFS8, EEF1B2, ASB16-AS1, MTCO3P12, FPGS, FLVCR2, DPP7, SHISA3, WDR5B-DT, TRIM6-TRIM34, SLC30A6-DT, C11orf97, SH3YL1, RASSF2, RPS6KA1, CHD9NB, TTC23, ARSD, AC008434.1, LINC00635, CDHR4, LINC02179, ENSG00000276087, LRRC8C, MILR1,
ENSG00000237643, SETD5, TEX2, ZNF75D, AC116667.1, RNU6-55P, TRIM5, COLEC12, RHBDD3, LINC03133, ENSG00000280046, THSD7B, ENSG00000213262, DCDC2, VSNL1, ENSG00000223478, QTGAL, UPRT, PRICKLE1, OSGIN1, M6PR, AC013436.1, ENSG00000250564, HMSD, ENSG00000229492,
FAM184A, ATL2, CA6, PLPPR5-AS1, SNHG4, MIR4256, PGK1, LOC105371401, P2RY8, SH3GLB1, ENSG00000233483, UBE2C, AC011731.1, RRN3P1, CDH20, PLCD1, TFAP2A, CEBPZ, ADAP2, RAPH1, TOP2A, CXXC5-AS1, SNORD33, RSL24D1, NQO2-AS1,
FAM221B, AC073050.1, SMIM14, PRELID1P7, NAXD, RPS17P13, AC055717.2, LINC01121, ENSG00000260413, AC107884.2, NPR3, ENSG00000237126, LOC105375903, REPIN1-AS1, PIGN, AC008080.2, ANKRD2, AP004550.1, MIR4654, ADAM22, TAF5L, ARHGAP29-AS1, GAS2, MIR584, LOC105372524,
MTCO3P47, KLHDC4, ENSG00000275515, ZEB2P1, TRGV5, ZNF475, ENSG00000225510, LRIG2, CD151, CCHCR1, AC011495.2, MTND1P21, DIABLO, EFHC1, SLC67A2, MT-TM, ENSG00000262001, ZNF467, ENSG00000211676, ARFIP2, CHADL, TRIM41, AKAP8L, AL021707.3, REC8,
RNU2-37P, RBMX2P1, PPP1R15B, GNAZ, ZNF813, RN7SL35P, ENSG00000233038, RN7SKP92, CMTM4, LYRM7, ACY3, NDST3, ENSG00000268015, C2orf92, TRIM46, LSP1P4, DNASE2B, ARHGEF10, PALD1, LDB1, NPHS2, ALKBH3-AS1, UQCRC1, ZNF589, KRTAP5-AS1,
ANKRD13B, LOC105376892, AC136431.1, UBB, KCTD15, GLIS3, FAM131C, AP000692.1, ENSG00000242136, RPL23AP8, HCRTR1, AC025165.5, VSIG2, TMT1A, LINC00845, AC011005.4, IGLV1-44, LINC02130, MIR5707, AL138831.2, AC126763.1, ENSG00000228065, AC073964.1, ENSG00000233854, LOC124904882,
CYP51A1-AS1, AC080129.1, MTMR9LP, PFKFB1, U3, AC073912.2, DLG3, MIR138-1, ATP6V1B1, ZNF626, EGFLAM-AS5, LRRC45, TMF1, SIK2, HOXC-AS1, FBXO2, LINC02387, Vault-3, CRY2, TMEM198B, ATP5F1E, IQGAP2, ENSG00000266943, ENSG00000236172, CCDC170,
NELFA, MOCOS, ENSG00000124097, ENSG00000275981, ADSS2, Z97205.1, MGAT5B, PKP3, ENSG00000232065, CTDNEP1, ABRACL, ENSG00000111850, ENSG00000279908, ENSG00000271536, BCL7B, NPY1R, AC005323.2, APBB3, AC092327.2, AC092068.3, TAS1R1, PRKX, BBS7-DT, NINL, POLE4,
RORB, DPF3, ABHD12, MTHFSD, ERO1B, RN7SL459P, AC009403.2, EPB41L4A, ENSG00000230155, ABCF1, CACNG8, MSRB3, AC099811.1, ENSG00000274874, LINC02593, VSTM5, HLA-F-AS1, BRD10, GHITM, MIR1289-1, AC005703.4, ENSG00000258691, ENSG00000272853, GRIP2, FGL2,
PLAAT1, CER1, ENSG00000267416, E2F4, LINC03014, MGME1, ENSG00000271573, ENSG00000254973, AC005224.1, HSPE1, RN7SKP168, AKNAD1, MFSD2A, AC002384.1, CEP170B, DCBLD2, LOC105376654, SNTG1, PGK2, AC244093.3, DROSHA, MIR483, AC144450.1, TUBB, FNDC8,
RNU6-1008P, ENSG00000248925, ENSG00000274605, MYLK2, ENSG00000261604, MOXD2P, OR2I1, SNORD13, GRM5, ENSG00000230526, UPP1, TMEM86B, AC022973.4, ORC5, DIXDC1, IL6ST, ENSG00000270136, IFNL4P1, ENSG00000259712, ATP5PFP2, PRKCH-AS1, AIFM2, MINDY1, AC112236.2, H2BC5,
ENSG00000236333, AC026471.5, PTPN5, CACNA1E, SALL4, RPS23P9, ENSG00000234026, KLK1, ADORA3, GUCY2GP, YJU2B, KRTCAP3, WTAP, SMIM24, ENSG00000266920, CYLD-AS1, KLF11, ALDH1L2, DHCR7-DT, PEAK3, RPS12P29, ENSG00000227910, ENSG00000279246, PCBP1, AMZ2P1,
GRWD1, PPP2R3B, NTM, SCCPDH, LOC124909496, RPL17P48, ALCAM, ZMYM2, HHIP-AS1, GAK, ARHGAP17, MTF2, LINC02367, MRPL21, RFC3, NAA15, ARMC2, HMGB1P13, AC092059.1, PLS1, SLC39A9, MIR6779, EEF1A1P28, SLC25A51, GPBAR1,
POLR2K, MED17, ENSG00000230899, MIR181A2HG, ZC3H4, STARD7, ZCCHC9, KLHL7, CFAP20DC, DCDC2C, ENSG00000231188, PNMA2, NFE2L3, CRACD, ENSG00000281656, ENSG00000279883, EYA4, ALG12, WWP1-AS1, HVCN1, RPPH1-2P, RNA5SP304, ADCYAP1, CFAP20DC-AS1, BHLHE23,
SERPINA6, RPL7, CLIC1, ADAMTS1, ENSG00000267148, RPP25L, IGLV11-55, GSN-AS1, RN7SL68P, EDN3, KCNG1, TPGS1, MIR4258, TMEM97, GMPR, SIRLNT, QTMAN-AS1, PLXDC2, RTN4IP1, TRIM9, DDX55, BSDC1, AL133387.1, BCKDHB, TTC13,
RNA5SP283, ENSG00000231566, SSC5D, TUB, AC003992.1, IFFO2, METTL14, EIF3E, AC007728.3, MOSPD3, SMIM10L2A, ENSG00000234761, RPL23AP89, CFAP210, ENSG00000270477, GLYATL1-AS1, PPM1B, NOVA1, AC125603.1, CAPN5, VBP1, EFHD1, CTAGE1, AMPH, AC006076.1,
ENSG00000205360, LMAN2, THAP5, AC093911.1, FAM25A, TRCR1, INSYN2A, DHFR2, ENSG00000246877, RARS1, AC013394.1, LINC01679, HCFC2, C8B, NSD1, MIR7-3HG, PPP1R11, MROCKI, SAMD11, GZF1, CXCL11, MIR574, DYDC2, FAM76A, ENSG00000226668,
MEGF9, AC009087.1, AL109935.1, TRIM52, LOC100419318, MED22, ASNSD1, MIR3939, VTRNA1-3, RPL35A, AC134312.1, RPS15, IL2RG, GSK3A, LOC124904695, MIR4293, S100A12, C18orf63, FAUP4, LOC124900421, AMIGO1, NIFKP9, TKFC, LSINCT5, LINC00654,
ELP2, ENSG00000260375, PRKCD, SH3RF1, B3GALNT1, SUGCT, FAM171A2, ENSG00000233010, ENSG00000258542, ENSG00000236030, GCSH, NTMT2, ZNF488, ENSG00000220378, KIF11, AC104664.1, CYLD, ENSG00000251279, ADAMTSL3, STEAP4, CC2D1A, AC087362.1, AC026770.1, AL162595.2, UNC5C,
SCUBE1, ARL6IP6, IGLV9-49, PPIG, CACNB4, LINC01285, AKT1, AMACR, KCTD19, GALK2, CRIM1-DT, AC007938.3, AC005546.1, ENSG00000225398, ENSG00000263020, ENSG00000261471, ACSL6-AS1, ACKR3, FAM8A1, ENSG00000278997, PSMD14, DNAJC4, GCLM, TRIM28, INPP1,
LINC01258, ENSG00000229593, FANCA, ENSG00000279236, PRPF19, RPL27P6, IGDCC4, JUN, BLOC1S4, IFI27L2, F13A1, NR2F1-AS1, AC011466.1, GRN, ENSG00000260455, AC067750.1, SCARB2, PRPF3, MIXL1, ENSG00000280347, KIRREL2, SMURF1, BBOX1, PPP1R37, RPL23P8,
AP000808.1, FBLL1, MRPL35, LRBA, ALKBH2, MTCO1P11, DLGAP4, ENSG00000231441, ENSG00000267737, ENSG00000279806, MIR4525, AC018521.3, ST8SIA3, ENSG00000275198, MOB1B, COPRS, AL139021.1, AKAP3, ZNF890P, ROBO1, ENSG00000260923, ENSG00000266707, P3H2, ZNF639, TENM2,
SNORA80E, NOTCH2, CSNK1E, DAPK1, TXNL4B, PDCD5, CD48, ENSG00000230021, NEMP2, ENSG00000280187, AC004702.1, ENSG00000272660, RNA5SP25, HSD17B10, SPIRE1, AC087623.2, VN1R13P, HNRNPA2B1, ENSG00000218125, ATP2B1, MPLKIP, MZT1, CCDC33, DORIP1, AL161729.2,
ENSG00000234784, ZDHHC7, LINC00602, ENSG00000250306, MT1G, RPL13A, AC008840.1, AL022313.3, CINP, RPP38-DT, AF129408.1, ACAA2, ARMCX4, CSF3, ENSG00000259692, MYO1C, UBE2D1, ABHD6, TBP, GAPDHP49, DIRAS2, LINC01447, ITGAM, AP005271.1, SLC5A2,
SNX31, ATOSB, ACTG1P25, ENSG00000214832, CNN2, ASF1B, AF131215.2, TMED5, CCNB2P1, AL359317.1, PRELID1, MIR4495, RTP3, RPL41, AGXT2, PARM1-AS1, LRRC30, KRIT1, TMEM35A, MAP3K7CL, PTBP3, SLC2A1, PRR5L, DPYSL2, ITIH5,
AC104187.1, SLC6A13, AGBL4, ATG101, GALNT17, TGFB1, HIP1, GALNT12, AC005746.2, BAHCC1, LIG3, S1PR2, HDDC2, HIF3A, FAM131B, CNGA4, SF3A1, ENSG00000176659, FAM222B, NECTIN2, SFI1, ZMYM4-AS1, AC093702.1, VMO1, ENSG00000237173,
GNPDA2, ZNF614, EXTL3-AS1, MIR34C, ZNF816, ENSG00000246851, ENSG00000229672, SEC61A1, ENSG00000241526, ENSG00000271853, ENSG00000259433, AL049812.2, ZNF81, MIR618, UNKL, KIAA1671, DNAAF4, HHIP, PRPF39, AASS, H3C11, HSD17B12, MPST, NR2C2, ENSG00000278986,
NRG1, FBXO6, TSPAN11, LRP8, ENSG00000278819, WNT1, AC005837.4, CSTPP1, ENSG00000228007, RIPPLY3, LINC00351, ENSG00000241529, SUPT5H, WDR41, FCRLA, COPS8-DT, ATP5PDP1, CHRNA7, BTG3, MCAT, AC099552.3, INPP4B, AC069280.1, RGS14, MIMS2,
KRTAP9-3, NAP1L1P1, ARMC9, MCF2L, RAB8A, FGF12-AS2, CACNA1A, IRX6, SAR1A, PDS5B, CCNB1IP1, AL162424.1, ATP13A4, RN7SKP248, ZFTA, ENSG00000279877, RINL, SNRPA1-DT, APLP2, TMED10, GLRX2, LOC101927993, CLPB, POLR2D, RUVBL1,
SYT2, RNLS, DLL4, ZBTB38, CASKIN2, NENFP3, MYO9A, ZNF429, CPED1, DDR2, ENSG00000249838, ENSG00000214796, MAPKAPK2, DOCK4, PLCL1, ENSG00000248334, TEX19, SNHG21, ARV1, ENSG00000261717, AC007663.4, LOC124904048, RPL10P18, ENSG00000231154, SLC51A,
CHD2, LINC00939, ENSG00000206417, DCTN2, LOC124900291, WASF1, LOC101929698, KCNS2, DCTN4, PAXBP1-AS1, LOC107985532, AL359764.1, OGFR, ENSG00000112541, ENSG00000227195, PTPRF, RNA5SP48, CCDC183-AS1, DCSTAMP, TESMIN, ATP23, MYBL2, UBE2Q2, GSTO1, AC103740.2,
TMPOP2, ENSG00000218996, ENSG00000227406, AC004584.1, ASXL3, CCK, SPRING1, NUDT12, EFCAB5, ENSG00000251508, AL365295.1, EIF4E3, LOC105375115, AL357054.4, C10orf95-AS1, HEY2, ENSG00000231933, AL353597.1, AL354726.1, LINC02487, MCMDC2, SPPL2C, CEP57, RPL31, ZNF695,
DENR, HYAL3, AL132655.2, ENSG00000259425, ENSG00000257336, RPL21P122, H4C5, GLB1L3, AL049874.3, RAB6A, RPS15AP11, CCND2-AS1, CALD1, PVT1, CAPRIN2, DUT-AS1, ZNF565, ENSG00000253355, LINC02166, LOC107984851, RNU6-1322P, ENSG00000225185, ENSG00000275674, ENSG00000259562, AL133457.1,
ENSG00000244193, HTR1E, EPPK1, SANBR, RIOX2, GSAP, MIR210, ACAD10, AL161937.1, KCNJ9, ENSG00000230630, ARHGEF33, MAPK8, LOC101929718, CLCNKA, RNU6-263P, SNORA74D, CORO2B, TMEM51, MSH5, NACA4P, UBL7-DT, SCGB2A2, RNU4-63P, ENSG00000251131,
ENSG00000258790, TCOF1, AKAP2, ENSG00000282682, RMI1, POLR1F, NME7, AC009086.2, TIPRL, EPHA3, AC020915.1, HOXC9, CRY1, GSTM2, BMP2K-DT, MT-RNR1, INTS3, PRSS16, ENSG00000278962, CDC25B, TAF7, PDHA1, FIBP, AGPAT1, AC093117.1,
WNT5B, MGC16275, L29074.1, ENSG00000237864, SURF6, ENSG00000279504, THRAP3, DMWD, GPALPP1, NUP98, SPI1, ZSCAN23, ACTRT3, RNU6-220P, TTC12, LPP-AS2, AP001469.3, LINC01924, RAB7A, TLCD2, CCDC149, AC009120.4, ENSG00000234983, GPSM1, NUDCD1,
MRPS31, JHY, ENSG00000231240, AL050338.1, ENSG00000237821, ARHGAP33, COPB2-DT, ENSG00000227440, LOC105274304, ACOT7, B4GALT7, EFR3A, NXPH1, CENPB, FAM151B, BSPRY, ETFBKMT, RNA5SP155, ENSG00000279852, CARMIL3, OMA1, ENSG00000234233, BLACAT1, LINC00605, ENSG00000260990,
RNU6-583P, MRNIP-DT, CDKL5, COX5BP2, ENSG00000269130, SNORA44, ENSG00000256073, GPC5-AS1, MIR425, ELOVL1, ENSG00000238199, MTCL1, FOXK2, SLC39A2, H1-3, AC006064.1, PRELID3A, MRPL39, IGFL2-AS1, CDKN2A, MRPL15, DPH2, LINC03042, ARL2, RN7SL423P,
LAMB4, MRPS14, ENSG00000214347, PNMA1, MIR1265, AC068196.1, RNU6-1093P, CPNE8, SPMAP2L, BZW2, MEX3D, FBLN5, DDX5, ZNF202, CST12P, AKAP11, ENSG00000259923, AF038458.2, ATP6V0E2, FSTL1, ITM2C, PHRF1, MIR4734, ZNF714, KIF3C,
COLQ, RN7SL606P, KIAA1958, LOC124900471, DNAH5, HES3, CROCCP1, CERS6, SPCS3, ENSG00000259899, ESYT1, RN7SL299P, ENSG00000229999, ENSG00000223716, MEIOB, LHFPL7, GLO1, IL21R-AS1, AL365436.2, ENSG00000279930, CXXC4, FBXW11, ENSG00000251571, POC1B-GALNT4, ENSG00000231346,
WDR53, LPIN2, PPAT, ARPC3, STEEP1, ENSG00000251015, MARK4, CISH, COL9A3, METTL26, ENSG00000278400, LINC01022, MYG1-AS1, GPR87, AC254633.1, KCTD3, ENSG00000265758, ENSG00000225046, LINC01558, AC120024.1, PRR22, RNVU1-15, ENSG00000260870, SGCD, NMU,
ENSG00000269307, AC239800.2, MAPK12, FAM234A, RPL23, TTC4, FAM66B, AP001267.2, AC023790.2, LINC01873, PLA2G12B, ST13, MIR3650, ENSG00000236763, EFCAB8, PAQR6, EIF4E2, SNORD1B, TMC6, MKNK2, TOX, PGF, ENSG00000219881, RNA5SP45, LDLRAD4-AS3,
AC090970.1, WARS1P1, TRIM68, AC138466.1, OBI1-AS1, ENSG00000250339, ENSG00000260031, ALDH9A1, AL121987.1, ENSG00000249930, PSMA1, SAMD5, ENSG00000224993, TUBGCP4, FBXO38, RPL37A-DT, ENSG00000240040, ERCC6, NLRP1, LINC03099, RAB36, HMGA1, SIN3A, MRPS22, TMEM53,
ZNF74, IBA57-DT, ENSG00000223349, FIGNL2-DT, ENSG00000278979, SNRNP27, LOC101928196, AC138932.5, PRRX2-AS1, LINC00641, BATF, ARHGEF26, SUN1, KCNQ1OT1, RYR3, CPQ, ZNF561-AS1, TENT4A, FCGR2A, RN7SKP127, RN7SKP175, PLEC, IFNGR1, CNTNAP5, LAIR1,
ENSG00000271888, SLC35B4, TCN2, GRIA4, TRBJ2-2, ENSG00000263934, ENSG00000255400, ENSG00000253549, APH1B, ENSG00000260282, KIF3AP1, MPPED2, SIGIRR, ENSG00000267144, SYCP1, CAPZA1, KIF17, TOMM70, AC087672.1, ENSG00000224014, FAM229A, ENSG00000279084, AL512649.2, SLC15A1, LMTK1,
BET1L, VRK3, NRXN1, AC010327.5, CROCCP3, DBT, Z98752.4, ENSG00000279925, SIRPA, AL139230.1, ZNF583, BBS4, ENSG00000237525, ENSG00000283299, GAP43, ENSG00000259910, ENSG00000263212, ATRAID, CYP2B6, CCL23, BRD7, PTPN14, NOS1AP, CAB39, B4GALT4,
ANTXR2, MTCO3P23, ENSG00000273628, RPS27, CCDC3, SLC23A2, MMP15, RFPL2, MIR3613, PPM1H, ENSG00000274259, H2BC27P, FNBP4, ENSG00000218274, ENSG00000263781, APOBEC3G, LARS1, RSAD2, CHORDC1, REXO1, GREB1, AC005410.2, SEMA3F, ZNF223, RNU6-244P,
RPL34, CCDC9B, TTC7B, RCHY1, TNFAIP2, ENSG00000280453, BRD9P1, SUCLG2, CDC42EP5, SLC9A6, SEC61B, ST20-MTHFS, FREM2, ADH4, BLTP1, FOXL2, LOC283683, CCDC85A, WDR75, ENSG00000276923, NAPEPLD, YARS2, ATP6V0A4, ENSG00000263627, AL160290.1,
DMP1-AS1, MST1, SAXO1, RPS29P14, SNRNP25, ADGRG7, KRTAP5-5, LOC124900322, BSG, AGGF1, SLC35A4, PKN2, TTC1, ATP2B2, IRX2, GPR141, ENSG00000271426, ENSG00000251604, BFSP2-AS1, PMEL, GATM, NPY5R, HYAL2, C19orf81, SCYL2,
PTRH2, VTI1B, CLPSL1, SLC6A6, LOC403312, MIR4421, ARID4A, RELT, ENSG00000265316, MIR595, POU2F1, MYL6B, AC147067.2, ENSG00000250105, MIR128-1, LRRC37A5P, MIR199A2, SLC49A4, IMP3, RNF213-AS1, AP001922.6, ACSF3, SHPK, TBC1D30, TBC1D8,
LINC01730, PNRC2, AC022098.4, MYSM1, AZIN2, RNU6-339P, TMOD2, PDIK1L, ACSL4, LOC101928796, THOC1, ARPC4, DUBR, PACS2, ARL16, ADAMTSL5, LDC1P, CHP1, AC010422.2, INPP5K, ENSG00000229749, ENSG00000279650, AC114271.1, CDH7, NANOS3,
DYNLT2, ENSG00000231395, RNA5SP71, AL139099.2, STK26, LOC101929566, ENSG00000261496, PLCD3, ENSG00000279533, AC015574.1, CDON, CAD, AL139412.1, AFAP1, PDXDC2P-NPIPB14P, KIRREL3-AS3, SNORD48, IL36B, SART3, AC064853.1, ENSG00000232606, LY6S-AS1, FCRLB, AC104118.1, LOC105378482,
KRT87P, ENSG00000233246, STRADB, EFNA2, ENSG00000260735, THEM4, ENSG00000198948, RPS20P28, ENSG00000235944, PEAR1, NEUID, PALM2AKAP2-AS1, B3GAT2, ZNF92, LOC93463, TACR1, ANK3, AC055811.3, SMG1P3, MESP1, VSIG10L, ZNF84-DT, RNU4-60P, SNORA22, WTIP,
ENSG00000228616, UCK2, GNB1, PTCD3, GJC1, AP002360.2, AC125603.3, ZNF740, PTGR2, AF111167.1, STAR, SENP6, RAP2C-AS1, KCNK4-CATSPERZ, AC019254.2, FRAS1, ENSG00000240992, AC011815.1, TICRR, ZNF516-AS1, ZNF225, METTL5, KHSRP, FAM163B, AC009163.4,
INTS6L-AS1, ENSG00000256262, SIN3B, AC096649.1, AC134043.2, APOA2, UTP25, RNGTT, IFI27L1, ATP10A, AP001412.1, CDC45, EMILIN2, KCNK9, MTND6P4, AL353771.1, GPX4, TGM1, ENSG00000258728, ZEB2, GSTO2, SETDB2, SLC9A1, ATXN10, ABHD2,
PRKD3-DT, ENSG00000273129, MIR365A, CDC25C, TINF2, PPP1R14B, AC091062.1, COL3A1, NPEPPS, ENSG00000270067, DYNLRB2, TMEM42, ABHD8, PRSS3P4, ENSG00000276089, LOC101928844, LDLRAD3, RPL17P41, MTMR3, AF001548.2, CBL, EDEM2, CR1L, TNFRSF25, LOC124901582,
TRIM71, FRS2, SEMA4B, FAIM, ZW10, OCM, SORD, APOBEC2, SNORD50B, ENSG00000275359, ENSG00000276528, GLI3, PIK3IP1, AC137630.3, CCT6P3, ZCWPW2, FUOM, COXFA4L3, AL390195.1, BAIAP2, KCNH7, OTUD7A, TRD-AS1, ENPP7, MIR1302-7,
RPL32P26, SCN1A, PALM3, SYT1, EXT1, PTPN18, WNT2, CDH4, LRRC46, LINC02076, MIR5087, AC139099.3, SORL1-AS1, ENSG00000275944, ERAP2, ENSG00000267325, ENSG00000255104, LCDR, MIR141, SNRPA, PON2, ENSG00000213904, ENSG00000226864, UBE2L3, AC060234.1,
AC008073.1, PCDHGA11, ENSG00000236773, MTATP6P8, COL19A1, APLP1, ATG3, PPTC7, SGSM2, FEZ2, KREMEN2, MFN1, RPL17P18, TSLIG2, AC008735.2, LIF-AS1, ENSG00000266955, AGO1, SARM1, RPL34P27, MIR3649, ADAM17, R3HDM2-DT, NME5, RNF31,
ITGA9-AS1, CDC27, FAM163A, AL356414.1, DDIT4-AS1, TUBB2B, ADAMTS12, AC011456.1, TGIF2, ENSG00000203321, POLR2I, LOC101929408, ENSG00000229862, RNU6-979P, MARCHF10, IDI2-AS1, SNHG15, EDC3, PDZK1IP1, SLC44A4, LINC02569, LOC105370047, GABPB1, EZR-AS1, ENSG00000262920,
STX2, ENPP3, HECTD4, AC000403.1, ZWINT, ENSG00000173366, RNU6-148P, ARL6, MRPS30, UBLCP1, ENSG00000239911, RNA5SP179, GTSF1, RRP12, SALL4P3, VDAC3, RPL26P25, KLK15, ARHGEF7-AS2, CALML5, BTF3L4, AC082651.4, ZKSCAN2, LRRC40, WDCP,
HDC, SLC35F1, CHEK2P2, LINC02912, AL807752.5, OPRL1, MIR17HG, ENSG00000257539, IL10RA, SLFN11, DIP2A, MUC3A, DISP2, DCTN1, HOXA3, ZMYM3, NCR1, BMF, ASB15-AS1, ENSG00000250634, RNF115, TSGA10IP, NIBAN2, ZFAT, LEF1,
NMRK1, SLC27A5, CBX3, ENSG00000243802, EML6, SCGN, ENSG00000233216, ZNF317, CDKN2AIP, CIRSR, ATP6V0E2-AS1, ENSG00000227710, DYNLT4, AC104695.4, CAMK2D, SIVA1, AC010776.3, C5orf46, PROSER3, ENSG00000223725, RPL4P4, SALL3, LINC01629, SLC5A4-AS1, PBX4
